# MSpapaap

Organism: Caenorhabditis elegans
Source: Alliance of Genome Resources curated wild-type expression

embryonic cell

Genes expressed here (2):
- elt-6 (Transcription factor elt-6): (Nematoda Life Stage, in situ reporter) PMID:11532911
- egl-18 (Putative transcription factor egl-18): (Nematoda Life Stage, in situ reporter) PMID:11532911

Identifier: WBbt:0005987
Parent terms: is a embryonic cell
